arginine binding
Rattus norvegicus, Gene Ontology annotations

Binding to 2-amino-5-(carbamimidamido)pentanoic acid.

Identifier: GO:0034618
Synonyms: Arg binding
Parent terms: is a amino acid binding; is a carboxylic acid binding; is a cation binding
Aspect: molecular function
Evidence codes: IBA biological aspect of ancestor; IDA direct assay; IEA electronic annotation; ISO sequence orthology; ISS sequence or structural similarity

Genes annotated directly (3):
- Castor1 (cytosolic arginine sensor for mTORC1 subunit 1): enables, ISS; IBA; IEA; ISO
- Rars1 (arginyl-tRNA synthetase 1): enables, IDA PMID:7082655
- Slc38a9 (solute carrier family 38, member 9): enables, ISS

Genes annotated directly: enables, ISO (4):
- Tm4sf5 (transmembrane 4 L six family member 5)
- Slc7a6 (solute carrier family 7 member 6)
- Nos2 (nitric oxide synthase 2)
- Nos3 (nitric oxide synthase 3)

Shown not to apply (1):
- Castor2 (cytosolic arginine sensor for mTORC1 subunit 2): enables, ISO
